DNA-binding transcription repressor activity, RNA polymerase II-specific
Homo sapiens, Harmonizome dataset GO Molecular Function Annotations 2025

Link: http://amigo.geneontology.org/amigo/term/GO:0001227
Set type: molecular function
Association: gene-molecular function associations from curated gene annotations
Measurement: association by literature curation

Genes (211):
SKIL, SKI, TP53, TFEC, ZNF224, ZBTB33, JDP2, ZEB2, EN1, HESX1, BRIP1, INSM2, HEYL, ZBTB1, ZNF512B, ZNF239, BCL6B, ZNF93, PPARA, BCL11A, NKX6-3, ZBTB16, SCRT1, ATF7, TBX2,
FOXK1, TBX3, NFIL3, ZNF91, PRDM1, ETV6, TGIF2LX, ETV7, SOX13, HOXB13, ZNF589, IRX3, GLIS3, ZNF140, SATB1, CREM, HES5, ZBTB17, NR3C1, HEY2, ZNF219, MITF, ZKSCAN3, FOXP4, ZFHX3,
TFAP2A, OVOL2, BHLHE41, POU5F1, MLXIPL, TCFL5, POU4F2, HAND1, ZNF350, MXD1, PITX2, PRDM5, ZBTB8A, ZBTB45, NFATC3, THAP1, ESX1, MZF1, ETS2, PURB, SNAI1, NANOG, ZNF217, PROX1, E4F1,
NR1D1, FOXD3, KCNIP3, ZNF746, GTF2IRD1, KLF12, ZBTB14, ATF3, PPARD, NEUROG3, JPH2, E2F6, POU6F1, ZNF148, ZBTB18, DEAF1, ZBTB34, ZNF281, FOXA2, PRDM2, FOXK2, FOXR1, TFAP2C, GFI1, HOXD9,
ZBTB10, IRX2, JUN, DLX4, ZBTB5, TCF21, ENO1, LOC102724023, MAX, ZBED2, TGIF2LY, ETF1, ZBED6, SCRT2, SNAI2, FOXP2, ZBTB26, MYC, NACC1, IRF8, LRRFIP1, SREBF2, ZBTB4, SAMD11, ZBTB21,
AEBP1, ZNF85, REST, TRPS1, E2F8, ZBTB25, ZNF750, GZF1, HHEX, TCF7L1, ZBTB6, ZNF572, MYPOP, HIC1, ZNF202, SOX30, ZNF134, ZGPAT, ZBTB37, POU4F1, MNT, HIC2, GATA3, PLAGL1, ZBTB39,
TBX18, CREB3L1, PURA, DACH1, ZNF692, NR2F1, MAFK, PRDM16, HSF1, VSX2, ZEB1, ZBTB46, ZBTB2, FOXP1, MXI1, SAMD7, MSX2, YY1, PATZ1, IKZF5, ZBTB35, TBX21, FOXO3, BATF3, ZNF536,
IRX1, OTP, SP2, ZNF175, HEY1, PPARG, ZBTB32, ASCL1, NFKB1, BHLHE40, CDX2, CC2D1A, NFE2L1, ZBTB20, TGIF2, NACC2, RELA, ZNF354C, RORC, ZBTB49, ASCL2, NFX1, BCL6, FOXP3, NFATC4,
TGIF1, MYT1L, CEBPB, ARX, ZBTB12, KLF8, KCNH8, CTCF, ZNF263, INSM1, THAP11
